# AGS

Organism: Homo sapiens
Source: Harmonizome dataset DepMap CRISPR Gene Dependency
Set type: cell line
Association: gene-cell line associations by sensitivity of cell line to gene knockdown
Measurement: relative cell proliferation

Genes (523):
GMDS, FUT1, ZNF418, SLC35C1, CD55, ACAP2, RASSF7, FAM3A, MAFA, CXCR1, CEP41, CFHR1, PTEN, CBY1, TAF9, ZMPSTE24, SESN2, FUT4, TNS4, NCBP3, CDX2, CFC1B, IQGAP3, TMEM138, GATA4,
ELF3, FHL5, NPRL2, ZFP3, LIFR, PIK3R1, SLURP1, DAPL1, SIM2, TNFRSF9, PDLIM7, GFUS, FERMT1, TBC1D7, IMPACT, TBC1D31, RAB40A, RHOXF2, PIGV, ARHGAP17, ACP4, ARNT, NTF4, SLC27A5, COL3A1,
TIPE3, UCMA, PAOX, SLC39A14, H4C2, PRKCI, ELOVL6, HRH3, CRX, SLC5A3, SYNGR4, SHF, VSTM1, PIGW, HSF5, RMC1, MXRA8, UBE2B, KICS2, DCUN1D1, MAPK7, BCO2, TAAR1, FOXQ1, CCDC7,
MYO10, METTL2B, VN1R2, VGLL4, SERPINC1, TP53I13, VWA8, B3GNT2, PPP1R35, MCTS1, TGFBR1, LDAH, SYT5, LENG9, RIMS4, OR2A5, CILP2, SPHKAP, SERPINA6, PRKCZ, ZNF510, DYRK1A, PAIP1, CIMAP1D, CD46,
WASF2, GATA6, KLC3, RASL11A, UBE2A, PPM1F, SKIL, TSC1, CCSAP, PIGM, AK1, SPICE1, PGAM4, ADM5, MYSM1, TPK1, NAGPA, TERT, NPDC1, RSPH3, NUTM2F, CENPO, ZNF696, FBXL16, C4orf51,
ANP32B, PCNT, SUV39H2, CYSRT1, EIF2AK4, MZF1, MNT, DEFB116, CTRL, RAB35, SERHL2, FUNDC1, HMG20A, CREBBP, DYNC1LI2, OR5K4, CR1L, CPD, DEPDC5, SLC6A5, KRTAP5-10, ZNF839, WHR1, ZRANB1, SMARCC1,
UVRAG, CABLES1, CWC27, ZG16B, ASH1L, DNAAF5, RSPH6A, GPAA1, TCF7L2, SHC2, TTLL1, UQCC2, TRA2A, BLM, OR8B4, PSME3, PRDM15, NBPF3, ZG16, TTC14, IL9R, DPM1, TARS3, PHF23, LCE3C,
ATP6V0E1, PIGU, PARD6B, SCNN1D, JAK1, ATG14, SET, TTC39C, TAS2R13, CIMAP1C, NIPSNAP3A, CCDC97, BGLAP, TMEM244, GORASP1, ZNF34, UQCC1, ZNF784, ETS2, POLE4, HCK, RAB8A, NADK, CDK10, ODAD1,
PPFIA1, TMT1A, PPCDC, RNF11, LCN8, COPS7A, GNPTAB, EPHB6, ZNF587, AVP, MEF2D, SZT2, CYB5R4, SGSM3, PIGX, RIOX2, OR1J1, PARD3, FGF21, ZNF284, NUDT19, CDC42EP5, CTNNB1, CDK8, DNAJC13,
UGT2B7, VPS4B, MTCH2, OR10P1, SSH2, SCCPDH, DERA, CYS1, IFT43, OR12D3, SLC13A2, ZNF311, ATF3, ACD, SPTBN1, UGT2B17, SIX5, YBX2, MMP10, PIGS, BECN1, NKAPL, OR2V2, HSPA2, UTS2,
TGIF1, UNC119, TMEM247, CFAP119, RASSF1, PIGL, EVL, AHR, HRH4, GPR20, PLEK2, DOCK5, CTSO, WRAP73, SNTA1, CAPN11, COQ3, C8orf33, SMURF1, SLC17A7, TRABD, UQCC3, ZDHHC4, RRAS, UNC45A,
ZNF124, SMIM1, ZWILCH, KRTAP10-1, SIRT4, CENPQ, R3HDM4, PDE6G, NDUFB5, FABP3, TRIT1, GGN, CEP97, IRF2BP1, HSF4, OR4D10, HNF1B, H2BC14, COL20A1, ZNF517, CIRSR, KDSR, MAP2K5, TTC23L, GAREM2,
ARID1A, USB1, ATG13, ARF6, CEP135, COL4A3, OR52D1, RENBP, CEP350, SEPTIN5, CCDC77, OR9A4, FLT3LG, OR5AU1, ARL10, RCE1, ACVR1, ZNF589, DPY19L1, SLC4A1, DOCK6, MIB1, BZW1, AMELX, WDR45,
CFDP1, ZNF623, KRTAP3-2, PCMTD1, TRIM69, MASP2, KIF2A, SS18, MAGEA6, FNDC3A, SEPHS1, GTF2I, PPIB, PIWIL4, PLAUR, CTXN3, PAQR6, TP53BP2, PTPRR, RLBP1, CENPP, ZNF236, H4C5, TMEM185B, ADCY1,
DDIT4, NKX1-2, EMP3, CNOT8, EXOG, SEPTIN3, PCM1, RGS20, ZKSCAN5, PIK3R3, ENTR1, PHF14, IL17C, RGS14, CALR3, BRD9, PICALM, MYL4, SPACA7, RIC8A, WDR87, BAG5, CNTLN, LCN2, CLRN2,
NDUFB2, FBLN7, FIRRM, SPATA22, NMNAT1, PMM2, HRAS, ACY1, NLRP9, NDUFS7, AGAP1, P2RY11, TMEM127, ZFYVE26, ZNF132, ZNHIT1, SULT1E1, MPI, RFTN1, ELMO3, ZNF426, TSLIG3B, SLC25A34, DEFB126, RB1CC1,
FAM91A1, H3C3, HMGN1, CORT, RSPH14, NPEPPS, OR7G2, CC2D2A, SPECC1L, GUCA2A, CNEP1R1, ZNF837, HILPDA, UGP2, RTL3, SHOC2, SAMD4B, EXTL1, SEMA3D, PIGH, CTBP2, PPM1D, NLRP4, TUBD1, PXN,
CCDC27, CEP295, FUBP1, ZDHHC20, LMOD1, NEURL4, LRIT1, TSC2, RBM47, ABHD13, ZNF479, CCL17, NQO1, SMAD4, CTRB2, DDA1, DOLK, PRSS55, GZMM, OR5A1, PIGA, STK11, SUCLG1, LMNTD2, RAB11A,
NPBWR2, UGT3A2, PLEKHM2, ZNF446, CDH4, NIPA2, NSMCE4A, H1-8, CDC42SE2, EZR, MSL1, GLMN, WBP4, MCHR1, PUM2, HEMK2, MAGEH1, CEP43, REM1, ONECUT3, CNOT7, DHODH, SLC7A5, CFAP410, GPT2,
PCDHB14, PRAMEF20, ARFGAP1, PGAP2, OR7E24, RHPN1, CHAMP1, UXS1, KRT13, BMI1, COX15, SYDE1, TEPSIN, KNTC1, CARD8, RND1, MGAT2, NDUFB11, H2BC18, CCNDBP1, ATP6V0D2, FKBPL, ZNF771, RNPEP, UBE3D,
PIKFYVE, CYTH3, URAD, RAD54L2, LEO1, RAB43, MPP1, RELCH, LRRC37A2, PFDN4, TENT4B, HR, PHTF2, KISS1, PTRH1, WRAP53, RBBP8NL, RHOXF2B, SMPD2, IRF2BP2, RIDA, EHBP1L1, EOLA2

Link: https://depmap.org/portal/cell_line/ACH-000880
